Organism: Homo sapiens
Source: Harmonizome dataset Pathway Commons Protein-Protein Interactions
Set type: interacting protein
Association: protein-protein associations from low-throughput or high-throughput protein-protein interaction data
Measurement: association by data aggregation

Genes (3):
- HNF1A (HNF1 homeobox A)
- EP300 (EP300 lysine acetyltransferase)
- KLF2 (KLF transcription factor 2)

Gene set: GATA5
GATA binding protein 5. The protein encoded by this gene is a transcription factor that contains two GATA-type zinc fingers. The encoded protein is known to bind to hepatocyte nuclear factor-1alpha (HNF-1alpha), and this interaction is essential for cooperative activation of the intestinal lactase-phlorizin hydrolase promoter. In other organisms, similar proteins may be involved in the establishment of cardiac smooth muscle cell diversity. [provided by RefSeq, Jul 2008] (NCBI Entrez Gene Database, 140628)
Link: http://www.ncbi.nlm.nih.gov/gene/140628
